regulation of protein secretion (GO:0050708)
Caenorhabditis elegans, WormEnrichr library GO Biological Process AutoRIF Predicted zscore

Set type: genes predicted for the term from their co-expression with genes already linked to it

Genes (200):
pghm-1 rimb-1 sipa-1 ZK287.1 ida-1 egl-8 ccb-1 Y43F8C.3 mapk-15 clh-2 cab-1 grk-2 ptl-1 T12A7.2 zoo-1 dyn-1 mpz-1 T28D6.4 exc-7 unc-36 unc-80 nrx-1 cha-1 gpcp-1 gar-2
amt-3 dmsr-8 bug-1 pde-1 madd-2 srsy-2 nca-2 lev-10 W03G11.4 camt-1 F32B5.7 W05H12.1 F28E10.1 marc-5 nlp-8 unc-43 trk-1 H01G02.3 nlp-14 nep-11 dgk-5 egl-19 slo-1 arcp-1 tyra-3
tbc-8 che-3 zag-1 tba-5 egl-10 jip-1 K05F1.6 lin-14 nhr-1 ptp-3 lec-3 rig-3 M02E1.1 qui-1 pde-3 unc-70 zfh-2 gbb-1 unc-16 kin-1 pde-4 H10E21.5 twk-2 dgk-1 Y64G10A.7
madd-4 plx-2 rgs-6 clip-1 rab-3 rga-6 sma-9 trp-2 F10E7.9 Y73F8A.5 eat-4 nep-26 unc-103 cdka-1 unc-10 C29H12.6 plc-1 cest-19 inx-1 cpna-5 mig-39 unc-44 abts-3 hda-4 K09F5.6
frm-3 dop-2 unc-53 T28D6.5 tpa-1 lgc-39 nep-21 rbf-1 fmil-1 unc-7 ptp-1 che-12 H11E01.3 unc-41 unc-73 M03C11.1 unc-51 prhg-1 VM106R.1 glb-25 daf-5 frm-8 F20D6.8 unc-58 apa-2
R04E5.8 snt-4 unc-18 DH11.5 gfrl-1 unc-104 F54G2.1 dmsr-1 unc-13 ZK265.7 sol-1 glc-3 lad-2 ZC581.9 gbb-2 mfsd-6 twk-17 hif-1 aex-3 ubc-17 pitp-1 ctbp-1 dyc-1 sbt-1 jnk-1
pll-1 F21D12.3 acy-1 pdfr-1 cah-6 Y54G2A.26 exp-2 toe-4 unc-77 arrd-6 unc-1 dgk-3 tax-6 cfi-1 unc-2 unc-79 kcnl-1 tag-180 seb-3 unc-14 lin-59 dop-5 tom-1 nlg-1 nssp-70
nrsn-1 zfp-1 kvs-3 gpa-7 gpb-1 syd-1 B0198.3 mec-1 jac-1 nlr-1 cal-4 olrn-1 ckr-2 F54E4.3 cmk-1 ncx-4 C03H5.6 mgl-3 tub-2 sad-1 egl-2 syg-1 ilcr-1 jph-1 unc-9
